# Zfp809

Organism: Mus musculus (genes given as human orthologs)
Source: Harmonizome dataset JASPAR Predicted Mouse Transcription Factor Targets 2025
Set type: transcription factor
Association: target gene-transcription factor associations predicted using known transcription factor binding site motifs
Measurement: association by computational motif search

Genes (2500):
SYCP3, PRAMEF7, DEFA6, SPIN2B, FBXW12, KRTAP4-5, ZNF34, VN1R5, EIF1AY, KLK1, ZNF429, SERPINA3, OR5P2, IFNA7, LOC107987479, LY6S, FAM9B, CD209, PRL, OAS1, MRGPRX1, CYP4F2, CYP3A5, SYAP1, MSANTD5,
GBP6, SPOP, OR2AG2, KLRC1, CCL21, OR8K3, ZNF845, CYP2A7, PRSS2, RNASE3, GNG2, OR4X2, CDC5L, SSX4B, CSTA, LILRB5, MAGEA10, F13A1, KRTAP4-3, ALYREF, OR8G5, OR2T5, SIRPB1, LEFTY1, LINGO1,
CD200R1, SERPINB9, PLCH2, RBMY1D, GSTM1, SLC23A1, HSD3B1, PDCD4, BEX2, IL27, MOGAT2, LY6G6F, GSDMC, FAM177A1, NAT8, ANKRD44, OR2H1, NLRP4, MINDY4, CREB3L4, SACK1H, SERPINA1, CERS6, NPRL2, TACR1,
KLC3, BCL2A1, MVD, ZNF780A, DSC3, ZNF233, CLDN34, NCAM1, AOC1, SPINK9, ZNF724, CES1, RXYLT1, RDH16, NUBP2, NKX2-1, MTERF1, CES2, MAGED2, S100A9, GZMB, APOE, BRD1, SULT2A1, APOL3,
LTBP3, PTCRA, AREG, SLC6A20, CDPF1, MAGEB6, FOXP4, OR5H15, CLDN19, OR4C15, C1R, CWC22, B3GAT1, CSTB, SHISAL1, SCAF1, UGT1A7, SLFN11, CCL27, CES3, ELOC, SLC25A28, PIANP, BEGAIN, ACAA1,
GLI1, GSTP1, PAMR1, CEACAM21, TMEM176B, SLC2A10, PEAK1, MX1, DDX59-AS1, RNASET2, PDE4DIP, DYRK4, TMEM45B, RBBP7, DHH, FAM81A, GDNF, SLFN12L, TCF7L2, RAD54L2, RNASE1, RASSF3, SYNDIG1L, MYCBP2, FLVCR1,
CHEK2, ING3, CYP4F8, KLRB1, CALML5, GSDMA, TBL1X, CHST10, CATSPERG, KLHDC3, ZSWIM9, EIF3J, COPS7B, DYRK2, CPNE2, PKNOX2, TWSG1, MZF1, TBC1D14, PTH1R, GRM2, A4GALT, LGALS3, CACNB1, ADCY4,
ETF1, POLR1D, GLS2, MPZ, NCS1, ABI1, MCM7, ST6GALNAC5, TMEM114, KCNJ11, PITPNA, MRM1, DMAP1, CCDC88B, LOC112694756, HAVCR1, TRIM36, UCK2, PRLH, RGS10, CABP4, CMTM2, NEXN, SRARP, ARFGAP3,
SPOCK1, SH2D3C, SH3D19, CNOT6, CKMT1B, SCAMP1, HPX, OR10AD1, RGL3, PHF11, ELFN2, MMP28, ATL2, HIP1, PLP2, RPS2, GOLT1A, RBM15, CRTAC1, ACVR1C, LRRC8D, DPYSL3, XKR7, DNAH9, SERPINB6,
RORA, GAPDHS, PRR23B, DPEP2, RIN2, PADI3, MRPS25, ATP2B4, PPP3CA, ARF3, SGPL1, CSF2RB, SPNS1, PPIP5K1, MRPL18, ARHGAP11A, OR10A3, PZP, MDM2, KRTAP10-11, JUP, TCP10L, OR7A17, SPATA31F1, LRRFIP1,
MRPS35, TRIM43B, CTTN, PFAS, ALDH1L2, COX19, TRO, RTN4RL2, PTK6, DYNLT1, KIF1C-AS1, SLC22A5, PLEKHG6, MS4A6A, NPPC, CXCL3, BIN1, DSCAM, MOCOS, UBE2D1, NIPSNAP3A, MAOA, TMEM18, MRPL37, R3HCC1,
HTR3A, MICA, UBE2V1, SHANK3, PUS1, ASH2L, RNF7, ZDHHC21, SNURF, NCAPG, RINL, IKBKE, JAK3, SPMIP6, EHD3, SYNPO, TAOK1, GPR3, CHSY3, GRIA4, CEP104, FBXW7, DPP3, HBA2, TAS2R10,
ARMCX6, SENP2, COX6B2, TMEM210, LRRC4B, NANOS1, DCTN2, BCL11B, TMOD3, ZC3HAV1L, GUCY1A1, SLC12A7, PLEKHM3, TIRAP, FGFR2, SARDH, TACR2, CCDC167, DMBX1, ANG, BPIFB6, OR4D2, CMYA5, CYRIB, RNF113A,
BAZ1A, CYFIP2, SERPINA9, ZNF274, RGS9BP, PCP2, FPR2, CACNG7, TRMU, PTGFRN, USP32, U2AF1L4, TCL1B, PLIN2, VN1R4, HIC1, HAUS6, DEFB119, UTRN, MAP4K2, P2RY4, CD300LF, ANXA4, KRT80, SMPDL3B,
ENTPD4, CH25H, NOTCH3, RNASEH2A, TCEAL6, OXCT2, DIDO1, CBL, GPR61, CD55, PRICKLE1, SMARCE1, BDH2, TRABD2B, UXT, JPT2, SZRD1, RNF151, MARCHF5, SNX7, OLFM2, RNF183, USP25, CAMK1D, TMEM119,
RHOD, RTL8C, RNF26, ACAD10, KCNC3, CX3CR1, THSD7B, SOAT2, MVB12B, PRSS41, ACVRL1, RPP25, CAMK2A, BCL2L2, LCE5A, TRIM50, DMTN, APOA1, EPX, ADAMTSL5, CELA3A, CHCHD4, CUL7, YPEL4, SLC2A9,
SBNO2, VAPA, ZNF260, RET, HIPK1, TEAD3, S1PR5, LGALS12, CXADR, DHX16, CCDC9B, ARAF, TRIM6-TRIM34, NUDCD1, SLC35E4, PDPK1, HNRNPLL, BMPR1B, EDA2R, TRERF1, MPC2, SEPSECS, SCN1B, LINC02560, TMPRSS13,
ARSI, STAT5A, PCNX4, LITAF, CLEC11A, CNKSR3, LIM2, PDLIM2, PPP2CA, CKS1B, NMUR1, MTHFSD, NICOL1, CD164L2, NPR1, ALDH1A3, SPIN4, MMP17, MEF2A, CIMAP1B, SLC34A1, MEAK7, IFNL2, LIN54, HSPA2,
MAP4K3, SUSD2, CD276, EDA, NHSL3, ZNF277, DOCK4, VDAC2, CCL8, CTRL, SAMD4A, SH3PXD2B, SMIM29, RIPK4, GUCA2A, DFFB, GPR27, SPRN, MATN3, HSD17B1, GHDC, CLEC4M, C1D, SELENON, FREM1,
KCNK7, PDIA5, TOP1MT, PHOX2A, NOD2, STUM, SLPI, PAK4, C1S, ACOT1, CSRNP2, HDAC1, KCTD21, RIMBP2, NCKAP5L, DEFB136, AQP12B, SCGB3A1, MIF4GD, HNF1A, CITED1, MEA1, SLC25A15, CNGB1, PCBP3,
ADAMTSL1, FSCN2, RPL26, SSC5D, ANXA9, CEBPB, TVP23A, TBC1D1, RRAS, ADGRE5, FAM90A19, MED31, USP30, NHLH1, KCNMB3, ZNF536, PITRM1, SLC4A5, PRKAG2, CAPN12, DMTF1, EPHB6, TMEM229B, VSIG2, ACTL7B,
LRRC42, IFT25, INPP5J, MYCN, KRT26, DEDD, PRUNE2, HDAC6, BBLN, MPLKIP, SHISAL2B, CCDC179, STXBP5L, GCDH, PSMD4, SYNE3, AGER, MROH6, HHIPL2, TSPAN31, ARAP1, GAL3ST4, SERPINF1, KRTAP4-1, AP1S1,
BCL9, GLIS2, PDHX, RASA4B, PKN1, CORO2B, FKBP6, OLIG2, ERICH6B, APBB1, CECR2, CCDC92B, DNLZ, GJB4, DNAAF6, ZNHIT1, CDK2, KISS1R, DNAAF3, APBA3, MRPL54, NPEPPS, FGF8, TRPM3, RCOR3,
PMEPA1, BLZF1, LIFR, BMP4, SIGLEC15, OR5AN1, LYPLA2, GGPS1, CCR9, PEMT, BCL3, TMEM44, SLIT3, SECTM1, YPEL3, SIAH1, YPEL2, RBBP9, RNF2, PTGES2, ZNF395, SLC25A44, BBS4, SLC39A14, ARHGEF28,
TMEM229A, SPTLC2, LRRC23, NKAIN4, KCTD14, NTRK1, ANTKMT, RAB43, LTC4S, SLC45A1, GAL3ST3, GGA2, MNDA, LOC390937, CFH, HACE1, SMPD2, ARL5A, CHTF8, DERPC, RETREG1, UNC119B, ARHGAP44, CCL4L2, NOCT,
PNMA6F, ARHGAP9, PCYOX1, PDCD10, RSRC2, KNTC1, SLC25A2, DENND2A, ATP1B4, TRPA1, TMEM130, HOXB2, CC2D2A, ARHGEF7, SLCO1A2, ALPP, NOL4, CDC42BPB, MOSPD1, PANX1, ACKR4, TNIP1, OR1N2, SLC50A1, NANOS2,
TMEM184B, BRCC3, EIF4E1B, SLC26A9, C4A, BRSK1, SIX6, CARMIL2, ELFN1, ERG28, ZNF575, CYP4F3, GRIN2C, TMEM235, PGC, PTGDS, SLC25A53, BOC, UTP14C, KRTAP5-11, TRPC5, DEFB105B, TRIB1, ATP1B3, ALKBH2,
BSN, SLC66A1, DZIP1, PDRG1, USP40, WFDC1, MOGAT3, SCAMP5, GMNN, DDI2, TAPBPL, RAP2A, DNER, JRK, SERPINI1, TAAR8, LRRC75B, CD248, ZBTB16, TMT1A, MAGED1, ABCG4, DENND4A, SLC22A9, APTX,
RPS6KC1, BGLAP, UBL4A, SERPINB1, SMIM1, CARD14, SIRT3, SLC38A3, RUFY1, HMX1, SLC27A1, XKR5, TMPRSS9, GTF2IRD1, ZNF287, HIGD2A, NRL, CAV1, PJVK, HAMP, FNDC3B, DHX58, MRPL41, FAM131C, MT3,
TCP1, CCER2, DPEP3, EEA1, LNPK, TRPV1, ZNF787, STK4, SOCS2, DEFB116, BACE1, ARHGEF2, MRPS34, FIGNL2, ZNF628, UBA3, GGNBP2, IFRD2, LSM4, ADAMTS5, LOC102724023, MAP3K14, AFAP1L1, NREP, NEGR1,
SIRT1, KLHDC8B, CERK, TFG, C1QC, TMEM127, SERPINA2, PNLDC1, KCNG2, UCMA, RANBP10, ZNF654, CGGBP1, SLC6A7, ALDH3B2, ERC2, NDC1, KCNK12, ZNF248, NCALD, ARTN, OBSCN, CNTN5, TTYH2, BTBD17,
CRIM1, GCLC, SH2D4B, MEPCE, USP35, RPS8, IGHMBP2, ANTXRL, DQX1, KAT2A, ZNF775, DHODH, KBTBD11, PHF1, RHBDL1, TNFRSF14, KANSL1, FAM219B, SEMG2, PRELID1, TMEM150B, FIG4, TBX6, MARCHF11, WWC1,
STPG3, LYN, MPHOSPH6, UBA52, SPAM1, ACACB, YJU2, TPCN2, PHF5A, PLAAT1, SFTPA2, BUB1B-PAK6, SV2B, YTHDF1, HERC3, RNF180, ITGB8, AGMAT, MCCC2, GMPPA, ARPP21, NOVA2, FAM120A, DNAJB1, RAMP1,
TECR, PIAS4, PHF10, ACP7, EPHA10, TACR3, KIFC3, INAFM2, PPY, MMEL1, FCHO1, TSNAXIP1, CLCA4, CLCNKA, MYRF, FEM1C, DLC1, SLC33A2, MRPL21, GFRA4, CPA6, SLC29A3, RPS13, CPNE6, JOSD2,
DNAJA3, VASN, RALGPS1, SLC46A2, MACF1, ADGRV1, DPY19L4, RNF112, ANXA5, SH3PXD2A, GLCE, NUDT16, CASP1, SLC25A3, USP22, CD44, PDPN, HRK, BARX1, JPH1, ANKK1, SPAG9, CDC42EP4, AMER3, CDH22,
KIAA0513, ARPIN-AP3S2, PRND, ADAM28, STING1, CLDN23, RSAD2, TEAD2, KCNE1, CACTIN, PIRT, LRRK2, ATP13A2, P2RX2, NTNG2, KIF26B, RSPH9, UNC13D, CHEK1, PLEKHF2, ZNF24, CFC1B, FZD9, LMX1B, SYCP2,
IFITM5, XPO5, LIN28B, TP53RK, PNLIPRP1, CLCN1, ZFTA, LRRN4, WWC2, TFF1, TSPAN32, PON2, PPARGC1B, MAX, FAM236B, MBD4, CBLN1, GPR142, PRR35, GXYLT1, ATP6V0E2, YWHAB, CAMK2B, SELENOK, TCF20,
DECR2, TMPRSS5, HOXC8, CEP295NL, MOXD1, SLC60A2, SYNC, MESP2, ATP13A3, SBK1, UNC79, RABGAP1L, ZNF423, PXDN, DNASE1L2, CASR, RIMS2, IPO13, SLC7A10, RORC, SLAMF9, FHDC1, WSB2, VCF2, TMED1,
RUNX3, SCN4A, SETD7, FLT1, HFE, ABCB1, SLC19A1, NUDT7, LAD1, SAP30, PMAIP1, TMEM254, PTK7, RNF126, ARHGEF37, GAPVD1, VPS26B, ELMOD2, MGARP, RASGRP1, KCNAB3, CACNG6, SERGEF, ZFP1, MTCH1,
HMG20A, LNPEP, RIPPLY2, H4C15, SLC38A1, EFNB3, FLT3, QPRT, KPNA7, CLDN9, AGXT, TAS1R3, DGKD, SLC25A37, GOSR1, RBM24, MRC1, RNF122, MIGA2, DENND2C, PARP3, IGSF23, NEU2, CLVS2, SORT1,
NUP62, PLPBP, ACTN1, LDLRAD3, DNM3, PYCR1, PCSK4, MIURF, PARVB, ZAP70, GNAT1, CHRFAM7A, PLIN1, PRR15, NUP62CL, GALNTL6, CNGA2, WBP2, SLC16A14, FRAT1, IL9R, PYY, EPHB2, PIWIL2, ZSCAN21,
TBC1D10C, WNT4, INSL3, KCNIP3, ZNF45, MALL, SACK1C, LRP3, EGLN3, MTUS1, FAM171A2, PRDM5, SUGCT, PRR5L, PITX3, RASSF8, PAQR5, COL1A1, ARHGEF9, SOST, LCK, CLEC2L, ABCF2, RPH3AL, HEY1,
KCNQ3, ADSS2, HEMK1, AXL, CHAMP1, CLDN3, POU2F2, ZBTB10, SAXO3, VCPKMT, KISS1, RNF13, RNF19A, SMIM3, CLPTM1, CCM2, SSH3, MORC4, KCTD6, TOMM6, PCDHB16, AGPAT2, ITPR1, COLEC11, CCN2,
ASB14, PIK3R2, SMG9, SPDYE21, IL11, MARCHF4, CAPN1, MYCT1, RGMB, MFSD8, ABHD18, NANOS3, SLC26A6, GATA4, ATP9A, NFE2L1, SPON2, CTXN1, PTPMT1, PHLDA2, CLK3, PPL, CADM4, FTSJ3, PSMC5,
RAI14, COXFA4L2, WFIKKN2, ITM2C, KLK10, CDC25B, THEM5, PPP1R9B, IQANK1, RASL10B, CHST15, CARD10, OXSR1, EFHB, IPCEF1, ETV2, SNAP29, FAM110D, BDKRB1, ZFP92, KIAA1755, ZNF280B, CAMK2N1, PAGR1, SPSB3,
REPS1, DDOST, CD4, OR2AK2, SH2B1, NCMAP, CMC4, PSENEN, OSBPL3, POU2AF3, SNTB1, MPIG6B, KLC4, SP140, ADRM1, AP3M2, CCND1, TMOD2, CST7, EFNA3, HOXC13, MFSD2B, RAB40B, MPG, ST8SIA1,
UTP4, CYB5R2, ANKH, ANGPT4, PMEL, FCN1, ANKDD1A, NSUN5, KHDC1L, PLEC, ARID4B, VPS37B, MROH2A, STYXL2, SCARA5, LOC102724428, SEL1L, FCGR2C, HCCS, MROH5, LRFN3, DDX56, WWTR1, DSN1, SIDT2,
AP4M1, MEST, PCDHB5, KANK2, EXOSC6, ABCA1, TRIM69, KCNQ2, LDLRAD4, SMTNL2, TMEM168, KCNA10, TBC1D17, AKT1S1, APH1A, WDR33, FUT4, DCAF15, DBI, ATAT1, PLCD3, ACBD4, KIAA1191, RPS14, EED,
ALK, DRG2, ARHGDIG, CACNA1B, MEMO1, GALNT18, KIAA0040, CNPY4, TAF6, PLEKHG2, PTPN12, ZNF385C, CALML4, ORMDL3, HSCB, DCBLD1, FBLN1, ATPAF2, OR4A16, LSM6, ACTN4, FKBP11, REG1B, IQGAP2, SLC4A11,
TPSB2, NXPH3, ANKRD50, DGCR2, TSSK2, WFDC2, STAT3, OTOG, PLEKHN1, CLEC3A, CST3, COL5A1, DUSP2, AADAT, NDUFS4, RASD2, PDIA3, CATSPER2, BEND7, H2AL3, NXF2, DNAH7, GATA6, SPMIP9, TBC1D16,
CCDC40, RASAL3, ETHE1, HSP90AA1, KLHL13, NRBP2, LONP1, STAC3, PDCD7, CPNE7, GLTPD2, ACOD1, AKR7L, KCNS1, PGM5, ADNP2, RPS6KL1, RNF24, FOXJ1, SCO2, MAD2L1BP, TBC1D4, CAPN11, MYOD1, IFT52,
PLXNA4, NFASC, DES, KCNA1, GABRP, NPR2, SLC8A2, SERTAD4, ASB8, CFAP20DC, WSB1, OR6B3, IYD, HMGN3, DHX37, DAB2IP, CYP26B1, REEP5, IQGAP3, FPGS, EEF1A2, PPP1CC, STAC2, FAM107A, CAMK1,
PLEKHO1, TSPAN9, FBXO7, TSHZ3, ALKBH6, CSMD2, CRX, TRAFD1, AMIGO3, ACAA2, PRSS38, TPK1, AZIN2, ZNF367, SLC1A4, GP6, FASN, CLCN2, POLR2H, PLSCR1, SPEM1, CLCF1, NEK1, RCOR2, PPP1R26,
GYS2, ELOF1, AKNA, PAQR4, NKPD1, MYOZ3, MDK, NUP107, CSNK1D, TALDO1, PLA2G2F, ENC1, HYAL2, MAPRE2, MMAB, PBLD, SNAP25, ASB13, PRDX5, IL17F, HACD3, POU3F1, HDAC7, EBF4, GGTLC1,
ILRUN, BPIFA1, CDKN1B, HSD11B2, FHL2, CDKN2D, LMO1, PDE11A, ACVR2B, RAPGEF3, TSPAN4, VRK2, CLSTN3, FCER1G, TPGS1, USP33, SLC31A1, PPIL6, TNS2, MYO1G, TAFAZZIN, PTPRU, KCNH5, TNFRSF10D, CLPB,
HLA-DOA, PEG3, USP29, TNFRSF25, AP1AR, ABLIM1, PA2G4, PRNP, SIGLEC9, TEKTIP1, GNAI3, SLC7A1, OR10H2, NOP16, SBF1, MPDU1, ASXL1, PLA2G12B, LAG3, PTDSS2, KLHL33, TRADD, MEN1, FBXL8, ENY2,
VWA5B2, MIIP, HIPK4, EME2, TIFA, HELT, RBM8A, AP1B1, ATP1A4, CZIB, SDHB, SKOR2, S100A14, AP1G2, GEMIN4, COPS2, LHX5, DYNLT4, AMER1, PRSS56, TERB1, ORM2, SFTPB, CDA, RNF125,
VSX2, MYO3A, PRDM4, EMP2, DOK1, ASPHD1, SNRPA1, PEX11G, HSD17B14, SLC22A13, ITIH3, CYB561D2, HOMER3, BAX, POLR1H, MYL7, ZC3HC1, HDX, KCTD1, IFIT3, HOXB13, EPPK1, OR2A14, HOXC11, MEAF6,
ARID3A, ERICH5, ZNF185, PLEKHA7, TRMT10B, FREM3, SEPTIN12, APBA2, TFPI, LYPD3, PKP3, ANKRD27, KIF3C, NVL, TMEM181, JAK2, KLHL34, OR2A1, CHAF1A, FOXR2, MYO7A, TESMIN, DCUN1D3, SNTA1, CHRDL1,
ATRAID, SH2B3, PLCD1, HP1BP3, TMEM205, CCDC159, CLDN17, STK11IP, HOMER2, SLC9A2, STIL, CPEB3, GJA3, TGFB1I1, MAFG, EWSR1, YIPF3, SLC33A1, GPS2, PGAM2, VRK1, TAFA3, SDK1, GPR68, FOXN3,
TRAPPC6A, BLOC1S3, PLEKHD1, MYH6, ZP2, IPO7, HNRNPH1, PRKRA, CLDN25, RMP64, SAMD10, ZNF609, RASGRP2, FZR1, ZP3, CNN2, HOXA10, SUPT20HL2, FLII, KLHL27, PPIL1, FADD, PTGFR, ERBB2, EDNRB,
RNF8, GPR20, MSX2, ZFC3H1, BICC1, KLF10, SHISA7, CRHBP, PEX39, CYP19A1, LUC7L3, CREB3L3, TMEM151B, NUDT15, CIB4, RBBP8NL, SLC7A3, LINGO2, TUFM, KREMEN1, TNNI3, TMPRSS4, MYO1E, BDNF, MLEC,
RHOF, SKP1, NCOA2, TESC, MYO3B, GJA8, COMTD1, CSRP1, ALDOC, RYR1, MCF2L, RSU1, LYPD2, DIS3, TAFA4, CORO1A, PLCB3, SHC1, NDUFAB1, NSG2, PROZ, HLF, SAXO1, NLRP9, KNCN,
CDCP2, TRAM2, UQCR11, PWWP2A, BRIP1, SHMT1, ADIG, PYGB, ENPP1, KLHDC9, NXPE4, CD160, MYO15A, ZNF747, HEMGN, PHC3, TEKT4, COASY, MAP3K20, CRYBA4, AIFM3, HNRNPC, NECTIN2, TEX29, CYBA,
AMT, NR2E3, MADCAM1, SEMA4A, MAGIX, PURG, FGF13, PLK1, KLK6, TMEM231, TIMP2, UNC5CL, NDRG1, CDCA8, FAM222A, GPT, SLC7A4, POLH, TRIM26, GABARAPL2, TBXA2R, SAMD13, SLITRK4, SETD1B, ATOSB,
TRIM22, ZNF148, NKX1-2, A3GALT2, SND1, KCNH7, SLC41A2, PAK1IP1, WDR13, TEX44, CMTM1, SEC61B, WASHC3, JMJD7, AAGAB, GMEB2, NRARP, ARL8A, GNAL, DEXI, PLXDC1, PYROXD2, PLPPR4, PRKCA, FAM111A,
DUSP22, N4BP3, ZDHHC20, ZBTB47, SIDT1, BRD7, GRIK5, EPHA8, INVS, SFTA2, ATN1, MCU, BPIFB4, MRPL33, CNTN4, SRPRA, NIT1, PLEKHF1, MORN4, INTS15, ALKBH3, ERICH1, NIPAL4, RIBC1, SMC1A,
IGFALS, FAT2, TFF3, SMPD3, DUX4, ANKLE1, VPS33A, AIFM1, MAPK4, ARSG, SLC16A6, COL4A4, COL4A3, MYO6, RARRES2, BCL10, CSDC2, IP6K3, SLC7A14, TANK, SLC34A3, FASTK, ACO2, SPC24, KCNJ9,
RBM5, ZNF569, MYL9, GNG8, STEEP1, UPK1A, PIK3R1, TIAL1, LOX, CCDC13, SLC7A6, UFD1, ABO, HDLBP, SEPTIN2, SLC35F1, MIPEP, CXCR3, PADI1, TMC6, TMC8, CHADL, BABAM1, CEACAM19, PRAM1,
CPT1B, GAPDH, GABRG1, EXTL3, FLNB, P4HTM, RANBP9, PPIC, SLC25A23, OSBPL7, FAM89B, TINCR, UNG, FBF1, CLPP, CHST2, LRRC45, INTS6, YIPF1, PLA2G3, COPRS, GPN1, GPX4, KLHL30, ESRP2,
SGCE, RASGRF1, DENND1C, DST, BEND6, CX3CL1, ARMH3, CD19, TLX1, ESPNL, MAP3K9, PUM1, MRC2, GNPDA1, WRN, TOX4, SEZ6L2, TUBB4A, MMP1, DPF2, AADACL4, FAR2, STOML1, NKX6-1, CPT1C,
RNPS1, DAO, ZFP64, AHCY, MLXIPL, LTBR, NDUFB6, CA3, SOCS5, BNIPL, SNX12, BAIAP2L2, PLAAT5, TBC1D15, PLXNB2, MANSC1, SPOCK2, CLIP2, TOM1L2, METTL1, STMN1, RRP36, SERP2, NOTCH1, KRT71,
RIMKLB, VSIR, GNL1, ZFP3, PIMREG, TMBIM4, QTMAN, COPG2, GARRE1, ANKRD23, LRTM2, ALDH18A1, FLNA, FTCD, SGCG, LMAN1L, MXD3, CYB561, MEF2D, LHFPL7, DCAF6, SUPT16H, FBLL1, TERF2, RNASEH2B,
E2F6, UBAC1, POU4F2, SPACA9, RBAK-RBAKDN, F2RL2, RASGEF1A, ERBB3, TAC4, FBXO11, FAM53C, TMEM14A, SLC6A4, BAHD1, DCAF12L2, MRPL43, SHPK, NR2C2, ZSWIM3, PALM3, ORAI3, NELL2, ZSCAN20, LRRC74A, SLITRK1,
FERMT1, LHCGR, PTTG1, STARD13, ECPAS, THTPA, LCA5, EIF4E3, CTBP2, GUCY1B1, NUP214, AJAP1, ROBO3, ROGDI, AGO1, ABAT, SHISA9, MMRN2, FANCG, NDUFB11, KRABD1, THAP12, EVA1B, ADPRHL1, IL36B,
MYO1B, ARRDC1, PPM1L, MRPL34, SMC4, AP5S1, CCDC178, RWDD4, ADCY6, NPFFR2, ROM1, NXN, ERO1B, PDZD2, PLPPR2, BCAS1, OR5AC2, INTS12, GSTCD, CDC42EP5, ZNF334, BZW1, SIRAL2, KAT5, SLC1A6,
ZNF385A, PTBP2, CEBPA, POU6F1, PEX5, TUBA3C, MIDEAS, GAREM1, KDELR1, ANO1, CEP290, TMTC3, ACSF2, RBMS1, SEC14L2, CCDC157, SF3A1, GPC3, MATN4, MMP2, EIF3G, MMP14, ICOSLG, PPA1, SPECC1,
NAPSA, ATG7, ACER2, ATAD3A, KNG1, ASB16, PCDH10, NRBF2, HSPBP1, TTC39B, PRPSAP1, HSPE1, MMP24, SPEG, NT5DC3, NGRN, BIRC5, SULF1, CMTM7, RHOBTB3, MAGI2, ARHGEF19, FCHO2, ARL5C, TMEM59,
DNAJC13, SYNGR2, SLCO5A1, SLC25A47, ADAMTS17, DZIP3, HS3ST3B1, CHD6, NFKBIZ, PLAC9, CIAO1, SFXN5, SUMO1, STK24, LRRC1, DKK3, MGAT4A, KIRREL1, DIXDC1, PAX3, ARHGAP42, TOP6BL, GABRA1, PPP1CB, HSF1,
CCDC51, BMS1, SPPL2A, GALNT9, PSMG1, CADPS2, CCDC3, COBLL1, KLHL31, RAI2, GALNT15, LHFPL6, RBSN, ITPR3, ONECUT1, PDE6D, FKBP9, ARHGAP10, SDF2L1, TBKBP1, TOB1, TWIST1, FGF16, CNPY3, ACAP3,
FNDC11, ANKS1B, NR3C1, SLC6A13, OR14C36, TOPBP1, MDFI, CES4A, ADARB2, SMG8, HAPLN1, TRNAU1AP, ZFP30, PSMD1, MRGBP, COMMD9, TGFBR2, CACNA2D1, NHEJ1, KRTAP13-3, SLC44A5, PPP1R11, PLA2G2C, MCTP1, GAS2,
KCNE3, MOB2, KRT84, H1-7, XIAP, RHBDF1, FGF7, FLCN, SYNM, UAP1, MAGEB2, SPSB4, LDLR, TTC34, CASTOR1, ZNF226, MYOM3, CDK1, KATNA1, PTPRA, TEX19, RAG1, IFTAP, URAD, ID1,
ACBD3, MAG, TC2N, GBP4, MPPED1, FADS2, JMJD8, JMY, PLEKHH3, KCP, ABCD2, TENT5C, GHSR, KCNJ15, SENP1, POC1B-GALNT4, KMT5B, CCNT2, SLC29A4, LRRC59, IFITM10, SUN1, FANCD2OS, IRS2, WBP1,
UNC13C, TRMT9B, KLHL32, ASNS, SRR, DDR2, REV3L, NADK, HRH3, HDGFL3, GRIK1, ADM, ASPH, ST14, SRMS, SEPTIN14, LDAF1, FRRS1L, SOCS3, TNFRSF19, RPS23, TASOR2, GFRA1, RUNDC3A, ADAT3,
LRIF1, SLURP1, TMEM183A, ALKAL1, TINAGL1, TNS1, LRATD1, ITPR2, LRRC15, BCAR1, KRTAP5-2, TSACC, CCT3, SGCA, IGSF8, MIMS2, RAD9A, NID2, BPNT1, MRPL4, NWD1, MYC, BEST2, RFLNB, URI1,
MBD5, HSPA8, JAK1, HSDL1, DNAAF1, TMEM37, RAB26, MTMR4, FSHR, NDC80, NDEL1, PLLP, CFAP300, MTSS1, MYL10, BLM, TSKS, ALG10B, PDK4, FRS2, HMGCR, SMIM40, SGSM2, DNAL4, SMYD3,
TFAP2A, SLC25A30, SLC15A1, GPR108, TTC9C, PHACTR4, PDE4B, SYNCRIP, GTF3C3, CD163L1, CUX2, EVC2, DCAF7, MARCHF9, SLC25A41, PLIN4, GPC2, THBD, BHLHA15, ARHGEF15, LZTS3, ADAM10, NKX2-6, HMGCS1, VANGL2,
RMDN3, CACNG8, ACAN, KLHL3, TMEM190, KCTD11, FBXL3, NDUFAF1, EML5, LCN12, GINS3, SEMA5A, NEK8, AASS, RND1, RPLP2, PLD6, TMEM138, PSMB4, TPPP3, SNX25, ZMAT1, SLA2, PRPH2, KCNT2,
KIF21A, SLC75A1, TIAM2, MMP11, EGR1, APLF, PSMA7, CLEC2D, BTF3L4, CLOCK, SULF2, ABHD10, TBPL1, BACC1, MFNG, PCYT2, BSPRY, KCND1, SLC48A1, RIC1, CCDC39, NENF, NLE1, CTDSP2, TRIM35,
LDLRAP1, SPACA1, SYT15, NCOR2, SULT4A1, PI4KA, PABPC1L2B, GRAMD2B, KRTCAP2, ZFAND2A, DSG1, SMG1, LAMC3, FFAR1, ERN2, HGSNAT, SYMPK, BLK, TRPC3, NYNRIN, ASB7, ISLR, ISLR2, ATP8B4, LRRC38,
ADARB1, CLSTN2, PKMYT1, BHMT, DDR1, CDH26, KCTD16, THBS2, TRMT2A, OAS2, RANBP1, FKBP2, DHCR24, LYRM7, FRYL, SERHL2, ZNF653, STAT5B, DDHD1, TEX13D, ISX, KLHL20, CHMP4C, TSEN34, PROM1,
SNCAIP, IL34, FUT9, SNCG, CYP17A1, TMEM247, CROCC, EOLA2, BNIP3, MKKS, DNAJB8, FOXQ1, OR52N4, ZFHX2, LCN2, RIPOR1, TIPE2, PLEKHO2, CNPPD1, PRPS2, AFAP1L2, USP36, DNAJB9, EDEM3, CXCL16,
KRTCAP3, PRPF31, TFPT, USF3, SCD, DUSP12, DACT2, PCDH1, STYX, ZSWIM8, TMT1B, LSM5, GNG13, HAO2, DOCK6, DEPP1, POP5, FOXO6, NKX2-3, KLF16, HIF3A, CD300E, THBS3, STX16, RAB40C,
SNW1, SELENOP, UBE4B, SRD5A3, SLC35D3, NR0B2, TIMM8A, FAM184A, LEAP2, HMGN1, HMBOX1, MKX, WDR6, KAT6A, PRDM13, TGM3, PCNX2, ANO8, LAPTM5, ENG, ANXA2, GALR1, OR7G1, USP12, DERL2,
KCNH2, WFIKKN1, PARD6B, PNCK, BOLA3, MYBL1, ATOX1, THYN1, ACAD8, NRN1, NIPSNAP2, ZMIZ2, TCFL5, PACC1, KCNK16, ADD2, LMX1A, RECQL5, SRRM3, MCFD2, PCARE, FBXO4, SLC30A8, FAM120B, FEZF1,
ASTE1, LONRF2, NEK11, ETV3, SLC39A11, TXLNG, TMTC4, EDNRA, CFAP77, MAN2A1, NAV1, TCHHL1, SRGAP1, NETO1, PEX3, FREY1, FAM135A, ERG, VRK3, KIF18A, METTL15, SLC25A4, CD9, TGIF2LY, SULT1A4,
OR10X1, PRLHR, WNT9A, CD1D, KANK4, RCHY1, FNDC3A, POLR2M, SPEM2, SNAPC2, DIAPH3, NMRAL1, OBP2B, DOLPP1, PDE5A, NINJ2, PINK1, RAPH1, NOL6, FAM78A, GPR25, DBN1, KPNA2, SMIM12, CACNB4,
SGK3, FOXRED2, SCOC, GALP, LRIG1, SYT2, STRADA, RNF223, GPR12, CXCL10, WHRN, AQP7, NGFR, NALCN, NQO1, GOLM2, PLCB2, KCNJ10, OTUD3, LRRC7, PIGU, RNASE12, TCL1A, LRFN4, SPINT1,
TSGA10IP, MYO9B, NLGN4Y, SYT6, PIP5K1A, SLC14A1, MAP7D1, CDK9, TMEM11, CENPL, DARS2, DISP3, OR5B3, NFKBIB, STX4, AMFR, SDR42E1, CCNJ, MYEF2, SMAD1, TDO2, MAST2, NOC3L, PIM3, ATP2A1,
TSC22D2, SGO2, SOX18, SMIM20, HOXD10, TRIM44, PYGM, SERTAD3, TSPAN2, CMIP, TEX2, MLKL, KCNMB1, RAB9A, IPO5, SLC17A8, AUH, RLF, BCL7B, CCDC169-SOHLH2, PEAR1, GDF7, RAMP3, SLC25A1, PLBD2

Link: https://ncbi.nlm.nih.gov/gene/235047
